Phenotype: mixed hearing loss
Species: Mus musculus
Database: Mouse Genome Informatics, Mammalian Phenotype annotations of single-gene genotypes
Description: progressive reduction in the ability to hear resulting from a combination of conductive and sensorineural hearing loss
Identifier: MP:0004741
Parent terms: is a mixed hearing impairment

Genes whose perturbation gives this phenotype (1):
- Pou4f3 (POU domain, class 4, transcription factor 3): Pou4f3<tm1.1(HBEGF)Rubel>/Pou4f3<+> PMID:25995473
